Structure: phallic urethra
Species: Mus musculus
Database: Alliance of Genome Resources curated wild-type expression
Identifier: EMAPA:30911
Parent terms: part of genital tubercle; part of urethra
Child terms with annotated genes: phallic urethra of male (108); phallic urethra of female (82)
Aspect: anatomical structure

Genes expressed here (21):
- Aldh1a2 (aldehyde dehydrogenase family 1, subfamily A2): (TS21, RNA in situ)
- Bmp4 (bone morphogenetic protein 4): (TS21, RNA in situ)
- Cdh1 (cadherin 1): (TS21, immunohistochemistry) PMID:25968320
- Ctnnb1 (catenin beta 1): (TS21, immunohistochemistry) PMID:25968320
- Elk3 (ETS transcription factor ELK3): (TS21, RNA in situ)
- Etv4 (ets variant 4): (TS21, RNA in situ)
- Foxa1 (forkhead box A1): (TS21, RNA in situ)
- Foxk1 (forkhead box K1): (TS21, RNA in situ)
- Hoxa13 (homeobox A13): (TS21, RNA in situ)
- Hoxd12 (homeobox D12): (TS21, RNA in situ)
- Hoxd13 (homeobox D13): (TS21, RNA in situ)
- Nr3c1 (nuclear receptor subfamily 3, group C, member 1): (TS21, RNA in situ)
- Peg3 (paternally expressed 3): (TS21, RNA in situ)
- Ptch1 (patched 1): (TS22, RNA in situ); (TS21, RNA in situ)
- Rarg (retinoic acid receptor, gamma): (TS21, RNA in situ)
- Robo2 (roundabout guidance receptor 2): (TS21, RNA in situ)
- Slit2 (slit guidance ligand 2): (TS21, RNA in situ)
- Sox11 (SRY (sex determining region Y)-box 11): (TS21, RNA in situ)
- Tbx5 (T-box 5): (TS21, RNA in situ)
- Wnt4 (WNT family member 4): (TS21, RNA in situ)
- Wnt5a (WNT family member 5A): (TS21, RNA in situ)

Further genes annotated to more specific terms (111):
Col19a1, Sox2, Atp1b1, Grid2, Gata3, Cldn7, Il17re, Tfap2c, Gstt3, Mal2, Leat1, Satb1, Acp3, Pgr, Cxcl14, Tcf7, Mrps17, Efna1, Cebpa, Fgf8, Tspan12, Tbc1d8, Zim1, Cmklr2, Osr1,
5230400M03Rik, Cyp3a41a, Aldh1a1, Krt6a, Ar, Krt8, Col17a1, Scel, Isl1, Kcnk1, Lhx4, Pitx2, Gja1, Gucy1a1, Ttr, Usf1, Irs4, Meis1, Cldn6, Kcnab1, Serpinb3b, Dsc3, Krt7, Prr5l, Dlx1,
Fbxw2, Myl9, Cldn3, Rtn2, Dync1i1, Foxa2, C130075A20Rik, Gjb2, Ptgfr, Msx2, Fgfr2, Tle4, Krt19, Ripk4, Dgkk, Apcdd1, Six6, Ndrg2, Lef1, Lnx1, Wnt7a, Esr1, Sox7, Crip2, Lhfpl3,
4933438K21Rik, Cyp3a11, Crygc, Elf3, Nfib, Shh, Bnipl, Dmd, Ano9, Rtn4, Macc1, Dbndd2, Cpm, Igfbp2, Sqstm1, S100a6, Krt14, Dlx6os3, Gata2, Tjp2, Krt5, Sostdc1, Smoc2, 2310076G05Rik, Pax9,
Slc14a1, Krt15, Hoxb13, Upk3a, Mki67, Esrrg, Entpd3, Tbx4, Dsg2, Anxa8, Clca1
